# NCIH1048

Organism: Homo sapiens
Source: Harmonizome dataset DepMap CRISPR Gene Dependency
Set type: cell line
Association: gene-cell line associations by sensitivity of cell line to gene knockdown
Measurement: relative cell proliferation

Small Cell Lung Cancer cell line (Cancer Dependency Map)

Genes (129):
POU2F3, POU2AF3, TFAP2B, TP73, FGFR2, TICAM2, SOX4, TRMU, TNRC18, PTRH2, SSH2, BRD9, ESRP1, RNASEH2B, SRD5A3, GTPBP1, POU2F1, WBP4, RRAS2, OR5K4, SPATA31A3, LCE4A, COX16, CENPO, TDP2,
ZNRF1, EPYC, FZD2, MICOS13, H4C9, TTC14, DNAAF5, AASDHPPT, CHD3, TRMT1, OR2M7, STEEP1, ONECUT2, PYY, TRIP6, WDR4, ZMIZ1, SCAF4, EXT1, PET117, SELENOP, PRADC1, COA4, RNASEH2A, BMP8A,
MAPKAP1, DIAPH2, RHEBL1, GCHFR, RMDN3, FOXRED1, ANKRD52, EXT2, COX19, MRC2, NUP42, PRB2, CENPP, ADAMTS4, RNASEH2C, ZFAT, OR4N5, CEP152, STUM, SEC62, EXTL3, ZBTB40, PET100, COX18, SLC7A1,
DDX19A, E2F3, ZBTB34, PDE12, NDUFAF5, NDUFV2, ANXA9, SUSD3, KAT6A, BRPF1, ZNF706, CMTR2, GUCA2A, GLRX, KGD4, PAG1, GTF2I, ZNF366, MED23, RTN4IP1, TMEM26, NDUFA1, CCNC, CCP110, RSF1,
NARS2, MRPS33, MTO1, NOS1AP, LYSMD1, OLFML2A, HSD17B12, ZFX, MIMS1, TEDC2, PIGV, PGM5, ATP5PF, ATPAF2, LCE1B, THAP7, SSBP2, SOX9, SHE, H2BC17, DNAJB6, RBM27, SMCO4, FGF1, ATAD5,
KMT2A, FASTKD5, ECSIT, SLC7A5

Link: https://depmap.org/portal/cell_line/ACH-000866
